acrosomal vesicle exocytosis
Gallus gallus, Gene Ontology annotations

The calcium ion regulated exocytosis which results in fusion of the acrosomal vesicle with the plasma membrane of the sperm as part of the acrosome reaction.

Identifier: GO:0060478
Synonyms: acrosome exocytosis
Parent terms: is a calcium-ion regulated exocytosis; part of acrosome reaction
Aspect: biological process
Evidence codes: IBA biological aspect of ancestor; IEA electronic annotation

Genes annotated directly (3):
- RIMS1 (regulating synaptic membrane exocytosis 1): involved in, IEA
- RAB3A (RAB3A, member RAS oncogene family): involved in, IBA; IEA
- SYT6 (synaptotagmin 6): involved in, IEA
